Organism: Escherichia coli K-12
Source: Gene Ontology annotations
Aspect: biological process
Evidence codes: IBA biological aspect of ancestor; IEP expression pattern; IMP mutant phenotype

Genes annotated directly (5):
- ahpC: acts upstream of or within, IMP PMID:7733872
- btuE (thioredoxin/glutathione peroxidase BtuE): acts upstream of or within, IEP PMID:20621065
- hemF (coproporphyrinogen III oxidase): acts upstream of or within, IEP PMID:25664592; IMP PMID:25664592
- osmC (osmotically inducible peroxiredoxin OsmC): acts upstream of or within, IMP PMID:11281321
- yaaA: acts upstream of or within, IEP PMID:21378183; IMP PMID:21378183 | involved in, IBA

GO term: response to hydroperoxide
Any process that results in a change in state or activity of a cell or an organism (in terms of movement, secretion, enzyme production, gene expression, etc.) as a result of a hydroperoxide stimulus. Hydroperoxides are monosubstitution products of hydrogen peroxide, HOOH.
Identifier: GO:0033194
Parent terms: is a response to oxidative stress; is a response to oxygen-containing compound
Child terms with annotated genes: response to alkyl hydroperoxide (1)
